# HEXOBARBITAL

Organism: Homo sapiens
Source: Probes & Drugs

Targets (12):
- CHRNA4 (cholinergic receptor nicotinic alpha 4 subunit): antagonist
- CHRNA7 (cholinergic receptor nicotinic alpha 7 subunit): antagonist
- GABRA1 (gamma-aminobutyric acid type A receptor subunit alpha1): potentiator
- GABRA2 (gamma-aminobutyric acid type A receptor subunit alpha2): potentiator
- GABRA3 (gamma-aminobutyric acid type A receptor subunit alpha3): potentiator
- GABRA4 (gamma-aminobutyric acid type A receptor subunit alpha4): potentiator
- GABRA5 (gamma-aminobutyric acid type A receptor subunit alpha5): potentiator
- GABRA6 (gamma-aminobutyric acid type A receptor subunit alpha6): potentiator
- GRIA2 (glutamate ionotropic receptor AMPA type subunit 2): antagonist
- GRIK2 (glutamate ionotropic receptor kainate type subunit 2): antagonist
- KMT2A (lysine methyltransferase 2A): biochemical pActivity 5.55
- MEN1 (menin 1): biochemical pActivity 5.55
